Organism: Schizosaccharomyces pombe
Source: PomBase single-locus phenotype annotations

Genes whose perturbation gives this phenotype (1):
- ptn1 (phosphatidylinositol-3,4,5-trisphosphate3-phosphatase Ptn1): ptn1delta (deletion, Substance quantification) PMID:15249580

Phenotype: increased cellular phosphatidylinositol-3,4-bisphosphate level
A cell phenotype observed in the vegetative growth phase of the life cycle in which the amount of phosphatidylinositol-3,4-bisphosphate measured in a cell is higher than normal.
Identifier: FYPO:0006487
Synonyms: increased cellular 1-phosphatidyl-1D-myo-inositol 3,4-bisphosphate level; increased cellular phosphatidylinositol-3,4-bisphosphate level during vegetative growth; increased cellular PI(3,4)P2 level
Parent terms: is a increased level of substance in cell during vegetative growth
